Organism: Homo sapiens
Source: Enrichr library Elsevier Pathway Collection
Set type: genes taking part in a curated pathway
Resource: http://www.transgene.ru/disease-pathways/

Genes (26):
- ATP1A2 (ATPase Na+/K+ transporting subunit alpha 2)
- ATP1B2 (ATPase Na+/K+ transporting subunit beta 2)
- CACNA1A (calcium voltage-gated channel subunit alpha1 A)
- CACNA2D2 (calcium voltage-gated channel auxiliary subunit alpha2delta 2)
- CACNB4 (calcium voltage-gated channel auxiliary subunit beta 4)
- CACNG2 (calcium voltage-gated channel auxiliary subunit gamma 2)
- CAMK2A (calcium/calmodulin dependent protein kinase II alpha)
- GLS (glutaminase)
- KCNMA1 (potassium calcium-activated channel subfamily M alpha 1)
- PLA2G4A (phospholipase A2 group IVA)
- PRRT2 (proline rich transmembrane protein 2)
- SCN1A (sodium voltage-gated channel alpha subunit 1)
- SCN1B (sodium voltage-gated channel beta subunit 1)
- SLC17A6 (solute carrier family 17 member 6)
- SLC17A7 (solute carrier family 17 member 7)
- SLC17A8 (solute carrier family 17 member 8)
- SLC1A2 (solute carrier family 1 member 2)
- SLC1A3 (solute carrier family 1 member 3)
- SLC1A5 (solute carrier family 1 member 5)
- SLC38A1 (solute carrier family 38 member 1)
- SLC38A3 (solute carrier family 38 member 3)
- SLC7A6 (solute carrier family 7 member 6)
- SNAP25 (synaptosome associated protein 25)
- SNAPIN (SNAP associated protein)
- STX1A (syntaxin 1A)
- SYT7 (synaptotagmin 7)

Gene list: Glutamate Overdose and Aura Effect Caused by Mutations in PRRT2 Gene
